Organism: Mus musculus
Source: CellMarker 2.0
Tissue: Hair follicle
Condition: normal

Marker genes (1):
- MTS24: experiment (PMID 16818453)

Cell type: Progenitor cell, Hair follicle
Papers: The cell-surface marker MTS24 identifies a novel population of follicular keratinocytes with characteristics of progenitor cells. Development (Cambridge, England) 2006 (PMID 16818453)
